# GOBP_CD8_POSITIVE_ALPHA_BETA_T_CELL_ACTIVATION

Organism: Mus musculus
Source: MSigDB 2026.2.Mm, GO biological process

CD8-positive, alpha-beta T cell activation

Members (35):
- Mapk8ip1 (mitogen-activated protein kinase 8 interacting protein 1)
- Runx1 (runt related transcription factor 1)
- Clec4a2 (C-type lectin domain family 4, member a2)
- Otud5 (OTU domain containing 5)
- Vsir (V-set immunoregulatory receptor)
- Sh3rf1 (SH3 domain containing ring finger 1)
- Slc4a2 (solute carrier family 4 (anion exchanger), member 2)
- Igtp (interferon gamma induced GTPase)
- Clec4a1 (C-type lectin domain family 4, member a1)
- Lilrb4a (leukocyte immunoglobulin-like receptor, subfamily B, member 4A)
- Clec4a4 (C-type lectin domain family 4, member a4)
- Ifng (interferon gamma)
- Bcl2 (B cell leukemia/lymphoma 2)
- Hfe (homeostatic iron regulator)
- Cd244a (CD244 molecule A)
- Clec4a3 (C-type lectin domain family 4, member a3)
- Zbtb7b (zinc finger and BTB domain containing 7B)
- Socs1 (suppressor of cytokine signaling 1)
- Tox (thymocyte selection-associated high mobility group box)
- Psmb11 (proteasome (prosome, macropain) subunit, beta type, 11)
- Wdfy4 (WD repeat and FYVE domain containing 4)
- Satb1 (special AT-rich sequence binding protein 1)
- Tnfsf8 (tumor necrosis factor (ligand) superfamily, member 8)
- Runx3 (runt related transcription factor 3)
- Xcl1 (chemokine (C motif) ligand 1)
- Irf1 (interferon regulatory factor 1)
- Cd274 (CD274 antigen)
- Pax1 (paired box 1)
- Gpr18 (G protein-coupled receptor 18)
- Dapl1 (death associated protein-like 1)
- Eomes (eomesodermin)
- Nckap1l (NCK associated protein 1 like)
- Crtam (cytotoxic and regulatory T cell molecule)
- Ptpn22 (protein tyrosine phosphatase, non-receptor type 22 (lymphoid))
- Cbfb (core binding factor beta)

Exact source: GO:0036037
